DisGeNET Gene-Disease Associations
Organism: Homo sapiens
Source: Harmonizome
Gene-disease associations sourced from curated repositories, GWAS catalogues, animal models and the scientific literature

Polycystic Kidneys, Severe Infantile With Tuberous Sclerosis: PKD1, TSC2
Rapidly Involuting Congenital Hemangioma: IGF2, TAC1
Hypoaldosteronism, Hyporeninemic: CYP11B2, HSD11B2, NT5C1A
Carcinoma In Situ Of Mouth: CD44, CLDN1, F2RL1, HMOX1, HSPG2, KRT13
Brachycephaly, Trichomegaly, And Developmental Delay: ATG10, RPS23
Punctate Cataract: MIP, SEC23A
  A type of cataract with punctate opacities of the lens. (Human Phenotype Ontology, HP_0007648)
Irritated Basal Cell Papilloma: BCL2, IMP3
Slender Metacarpals: IHH, KIF22, SCARF2
  Decreased width of the metacarpal bones (that is, reduced diameter). (Human Phenotype Ontology, HP_0006236)
Salmonella Osteomyelitis: IFNGR1
Deficiency Of Factor Vii [Stable]: COX8A, F10, F8
Duane Retraction Syndrome 3: MAFB
Renal Function Disorder: LCN2, SKIL
Retrocorneal Fibrous Membrane: FGF2, IL6
Paris-Trousseau Thrombocytopenia: FLI1, FLII, MYH10
Ectomesenchymal Chondromyxoid Tumor: ARSA, MRTFB
Exudative Edema: ATF3
Mirror Syndrome: EDN1, FLT1, ICAM1, VWF
Endemic Osteoarthritis: FZD1
Bullet-Shaped Middle Phalanges Of The Hand: NFIX
  Bullet-shaped phalanx refers to a short and wide phalanx that tapers distally. Bullet-shaped phalanges lack the normal diaphyseal constriction. (Human Phenotype Ontology, HP_0009845)
Cortical Pulverulent Cataract: LIM2, MAF
  A type of cataract characterized by punctate, dust-like opacities within the cortical region of the lens. (Human Phenotype Ontology, HP_0007780)
Genetic Recurrent Myoglobinuria: MT-CO1, MT-CO3, LPIN1
Junctional Epidermolysis Bullosa Mitis: COL17A1, LAD1
Atrophy Of Prostate: AMACR, CLU, KLK3, RICTOR
Acute Hepatic Steatosis: CYP7A1, MCCC1
  An acute form of hepatic steatosis. (Human Phenotype Ontology, HP_0006573)
Postaxial Polysyndactyly Of Foot: DDX59, HNRNPK, NEK1
  Combined syndactyly and polydactyly of the foot on the lateral side (i.e., on the side of the little toe). (Human Phenotype Ontology, HP_0005817)
Thickened Superior Cerebellar Peduncle: CEP290, NPHP1, TMEM216, TMEM67
  Increased width of the superior cerebellar peduncle. (Human Phenotype Ontology, HP_0002404)
Enterovirus Myocarditis: SPP1
Rectal Lipoma: CLTA, GUCY2D, PTPRC
Normocytic Normochromic Anemia: EPO, TREX1
Acrocephalopolydactylous Dysplasia: MYO5A, RAB27A
